Organism: Homo sapiens
Source: miEAA, GO Annotations mature

microRNAs (8):
hsa-miR-133a-3p, hsa-miR-148a-3p, hsa-miR-17-5p, hsa-miR-185-3p, hsa-miR-185-5p, hsa-miR-199a-5p, hsa-miR-27a-3p, hsa-miR-27b-3p

microRNA set: negative regulation of low-density lipoprotein particle clearance (GO:0010989)
